Relations of Homo sapiens PCDH18 in MSigDB transcription factor motif sets, through Pathway Commons

PCDH18 has its expression controlled by CEBPG; DDIT3; ESR1; FOXF2; FOXO1; FOXO3; FOXO4; LEF1; NR3C1; PAX4; POU1F1; POU3F1; POU3F2; POU6F1; REPIN1; RORA; SOX9; VSX1.